mmu-miR-7670-5p
Mus musculus, DIANA-TarBase v9

Targets supported by HITS-CLIP (36):
- Acsl3 (acyl-CoA synthetase long-chain family member 3)
- Actb (actin, beta)
- Alkbh4 (alkB homolog 4, lysine demethylase)
- Asxl1 (ASXL transcriptional regulator 1)
- Atxn1 (ataxin 1)
- Cdc27 (cell division cycle 27)
- Cinp (cyclin dependent kinase 2 interacting protein)
- Cox11 (cytochrome c oxidase assembly protein 11, copper chaperone)
- Ddost (dolichyl-di-phosphooligosaccharide-protein glycotransferase)
- Ddx54 (DEAD box helicase 54)
- Dnajc13 (DnaJ heat shock protein family (Hsp40) member C13)
- Fh1 (fumarate hydratase 1)
- Galk2 (galactokinase 2)
- H2ac20 (H2A clustered histone 20)
- H3c14 (H3 clustered histone 14)
- Hapstr1 (HUWE1 associated protein modifying stress responses)
- Il1r1 (interleukin 1 receptor, type I)
- Lpin1 (lipin 1)
- M6pr (mannose-6-phosphate receptor, cation dependent)
- Megf6 (multiple EGF-like-domains 6)
- Ncoa6 (nuclear receptor coactivator 6)
- Nipal4 (NIPA-like domain containing 4)
- Nlrc5 (NLR family, CARD domain containing 5)
- Obi1 (ORC ubiquitin ligase 1)
- Pom121 (nuclear pore membrane protein 121)
- Pura (purine rich element binding protein A)
- Rac1 (Rac family small GTPase 1)
- Rpl23 (ribosomal protein L23)
- Satb1 (special AT-rich sequence binding protein 1)
- Socs1 (suppressor of cytokine signaling 1)
- Socs5 (suppressor of cytokine signaling 5)
- Taok1 (TAO kinase 1)
- Timm17a (translocase of inner mitochondrial membrane 17a)
- Ufl1 (UFM1 specific ligase 1)
- Vps54 (VPS54 GARP complex subunit)
- Zbtb37 (zinc finger and BTB domain containing 37)
